HPAC
Homo sapiens, Harmonizome dataset Achilles Cell Line Gene Essentiality Profiles

Set type: cell line
Association: gene-cell line associations by sensitivity of cell line to gene knockdown
Measurement: relative cell proliferation

Increased fitness (155):
ACVR1, PNLIPRP1, NUDT7, PM20D1, PI4KB, IFNA4, MRPL37, ZNF208, PRDM1, UGDH, CBFA2T3, CLSTN2, IFNA21, ATP5PO, PLXNA3, ATP5PB, LSR, PARP6, IFNA7, PIP5KL1, VTA1, PMVK, AZIN1, PLCZ1, BMP6,
GUK1, CNNM4, IFNA8, IFNA10, MMP13, INPP4B, S100B, SLC4A5, PHF5A, KAT2A, DMAC2L, STIL, PTP4A2, CUTC, MARCO, ADPRHL1, OXCT2, FCGR2A, ADAM23, SOX9, HTR6, ZNF805, GLS, PTEN, RETSAT,
ZNF485, IFNA14, PRDM4, GMPR, RNF181, SOX5, HADHB, CPAP, ZNF407, P2RY10, HESX1, PPP2R5A, PCDH15, STX12, TFAP4, MLLT1, ENSA, PPP2R2A, NOCT, POT1, NCR1, HNRNPK, AWAT2, PNP, CELF3,
NDUFA10, CAMK4, LAMP1, CTPS2, ATP1A4, MAD1L1, LILRP2, ECH1, BAG1, VPS11, H1-9P, CDH3, IFNA1, RARS2, IP6K3, BMP7, CDKL3, PAX4, NEFL, PRSS30P, SPINK1, TTLL1, H2BC14, FAT2, ZNF420,
COMT, ADAM12, MRPL38, UBR5, TFG, NLK, ZFP64, PHACTR1, CYP24A1, PA2G4, CIB2, CENPF, HYOU1, H4C16, GTF2F1, ZSCAN20, PKN1, CLIC2, ZNF566, GAPDH, IL12A, PER2, OR7E5P, MAFF, DCT,
HTR4, USP5, USP20, GPN3, ALAS1, SHLD2, LRP4, FBLN1, NDST3, POP1, CDS1, LCN15, KAT2B, H3-5, ZNF433, DHFR, KRT6C, SULT1C2, ANAPC2, STX1B, AP3B1, MMP21, BCAT1, CREG1, KRT6B,
PTER, MAPK14, MMP26, ZNF708, SLC16A1

Decreased fitness (145):
ACO1, YWHAZ, GMIP, KCNN1, CLDN8, MORF4L1, FASN, PDE11A, TBC1D25, UBE2I, PSMB6, NAPSA, APOBEC3G, ALKBH7, MTCH2, PTGS2, DCTN4, FER, PRRG4, HTT, CARD14, PPP1CA, ATXN10, SLC2A3, TUBB4B,
DPP6, IGBP1P1, NTRK1, HCK, SNRPE, RHEB, OR10A5, H3C10, ADH1B, DHX37, GAPDHS, KAT5, OXSM, SLC13A3, CHEK2, SERPINB2, SLC25A33, PRICKLE4, CBX2, SLC25A22, DMBT1, COL8A1, PSMA4, PFKFB3, ICAM4,
IGSF8, LILRB1, GLUL, IGF2, CXCR2, PPM1M, SRSF8, B4GALT2, SPRY4, FCGR2B, PTPN7, C19orf48P, IGBP1, TBL3, PLCB3, KRAS, MMP2, GOT2, TAF11, DDX3X, ARHGEF2, ARHGAP29, AMDHD2, CTU1, ABCB11,
CALML5, NCOA3, ABR, PSMA1, ST8SIA6, PPM1G, DSCAML1, SNRPC, TUBB4A, ZFP37, TFAP2C, FETUB, COPS2, PRDM2, OPN4, BCLAF3, EIF5AL1, HCN3, ANK1, DIO2, FDPS, ANK3, FOXD4L5, CPSF3, GRAP2,
SCD, MKX, IL13, DLG5, AKT1, NUTF2, ARPC1B, TMED3, RAPH1, LPP, IL7R, CAD, KLRB1, PSMB5, NME1-NME2, PTPRM, MAGI1, ATP1B1, IDH3G, ZNF358, SLC35D4, MDH1B, PTPN6, BMP5, OAZ1,
FOXD4L4, B3GAT3, RAB17, AKR1A1, MINK1, BUB1B, KRT24, CRYBB2, ACACA, CTNNB1, DUSP22, FUBP1, EIF5A, NUDT13, OR4D11, GRHL2, MAP4K2, ZNF529, NUCKS1, GPAT4
